Transcription factor: STAT6 (signal transducer and activator of transcription 6)
Species: Homo sapiens
Database: ChEA3 tissue library, all tissues
Content: genes co-expressed with the factor in samples of this tissue

Co-expressed genes (300):
ARAP1, ARHGEF1, FMNL1, GRK2, ARHGAP30, NBEAL2, ARHGAP45, TYK2, TCIRG1, ARHGAP27, WAS, HLA-B, HLA-A, PLCB2, CSK, EHBP1L1, AKNA, CYTH1, GMIP, SUN2, CCDC88B, ARHGAP4, CORO1A, TNFRSF14, EFHD2,
NLRC5, NADK, VSIR, ADGRE5, MYO1F, VASP, HCLS1, HLA-E, PIK3CD, SH3BP1, GNAI2, SMAP2, KLF13, ABTB1, ABCA7, ARRB2, GPSM3, CTDSP1, THEMIS2, PRKCD, LRCH4, PTPN6, LRP10, ADAM8, CDC42SE1,
PPP1R18, MYO9B, SBNO2, WIPF1, CSF2RB, ALOX5, ZDHHC18, NFAM1, ATG16L2, ELF4, RPS6KA1, SIPA1, PARP10, IL17RA, SLC12A9, IL4R, HLA-C, TGFB1, TEP1, RIN3, FGR, PSD4, ANXA11, ITGAX, TRAPPC14,
APOBR, HCK, EML3, DNM2, LSP1, LCP1, ADCY7, SPI1, RASGRP2, TAP1, SECTM1, ARHGAP9, LAPTM5, FGD3, ATP2A3, NCF1B, MOB3A, UNC13D, DENND4B, CYTH4, LILRB3, DOK3, DENND1C, TMC6, EVI2B,
NCF2, LENG8, STXBP2, PTK2B, NCF1, RASSF5, RASAL3, CFP, PPM1M, LYN, SHKBP1, RGS14, PACS1, MVP, LRRC25, APBB1IP, FBRS, DPEP2, ICAM3, MLLT6, CD37, XPO6, GRK6, FPR1, MPEG1,
GAK, R3HDM4, MAP3K3, LGALS9, TFEB, RNF166, RARA, PARVG, DOCK2, TLN1, SELPLG, NCKAP1L, MYO1G, NOD2, MGAT1, STAT5B, FAM53B, CTSS, TMEM127, DOCK8, TMC8, HDAC7, ARHGAP25, RXRA, AP5B1,
LILRA1, TNFRSF10C, TNFRSF1B, PBX2, OGFR, CXCR1, RAPGEF1, IRF1, ARHGEF18, KDM2A, MCL1, PTAFR, BTN3A1, KHNYN, CYBC1, TLR9, P2RY13, WDR81, ARHGEF2, WDTC1, COTL1, UNC93B1, TEPSIN, TRIM25, PSTPIP1,
TXNIP, CRTC2, IL6R, MMP25, MYD88, CEACAM3, PIK3R5, IKZF1, SIRPB2, NCF4, TMEM259, ENGASE, PPP1R9B, RIPOR2, PPP6R1, CARD11, TLR8, YPEL3, C11orf21, NCF1C, TBC1D10C, UBA7, CXCR2, ISY1-RAB43, AOAH,
MAP3K11, SEPTIN9, NLRP1, STK40, RAC2, GLT1D1, PLEKHO2, SYK, ANAPC2, CSF3R, SASH3, PRMT2IP, FRAT1, TREML2, TYMP, TBC1D2B, TRANK1, IL16, LFNG, SIRPB1, ZYX, BTN3A3, CHST15, ITGAL, LITAF,
CD53, BCL6, KIAA0040, CD300LB, MBD6, RASGRP4, PNPLA6, JAML, MAN2B1, BCL3, CARMIL2, RHOG, TMEM63A, TAGAP, TLR2, HRH2, TNFRSF1A, LILRB2, PPP1R12C, ANKRD13D, MYO15B, IL10RA, CLASRP, PREX1, CCDC69,
CSNK1G2, DBNL, DENND3, MSN, IRF9, JAK3, SIGLEC5, FPR2, PITPNM1, SAP25, INPP5D, HDAC10, CPPED1, FAM157A, PXN, SSH2, OSCAR, ZMIZ2, CIITA, SLC12A6, STK10, RASSF2, NOP53, SLC9A8, LILRA2,
ETS1, TTC7A, RELT, CORO7, FGL2, TGOLN2, ITGAM, FKBP8, MINK1, PTPRC, FCN1, DEF6, KLF2, HK3, KDM6B, PRKD2, CYBA, FAM193B, VNN2, CCR3, MNDA, DGKQ, ACAP1, MED25, TLR6
